UPF1
Homo sapiens, miEAA, NPInter mature

microRNAs (40):
hsa-miR-889-3p, hsa-miR-524-3p, hsa-miR-548o-3p, hsa-miR-548e-3p, hsa-miR-4317, hsa-miR-3179, hsa-miR-103a-2-5p, hsa-miR-4299, hsa-miR-542-3p, hsa-miR-3122, hsa-miR-3133, hsa-miR-548u, hsa-miR-93-3p, hsa-miR-452-3p, hsa-miR-548a-3p, hsa-miR-15b-5p, hsa-miR-150-3p, hsa-miR-1323, hsa-miR-551b-3p, hsa-miR-1468-5p, hsa-miR-1912-3p, hsa-miR-2355-5p, hsa-miR-3130-3p, hsa-miR-29c-3p, hsa-miR-126-3p,
hsa-miR-187-3p, hsa-miR-9-3p, hsa-miR-520d-3p, hsa-miR-570-3p, hsa-miR-661, hsa-miR-718, hsa-miR-132-3p, hsa-miR-140-3p, hsa-miR-1236-3p, hsa-miR-4298, hsa-miR-548g-3p, hsa-miR-129-5p, hsa-miR-3681-3p, hsa-miR-216a-3p, hsa-miR-556-3p
